Organism: Rattus norvegicus
Source: Gene Ontology annotations
Aspect: biological process
Evidence codes: IBA biological aspect of ancestor; IEA electronic annotation; ISO sequence orthology; ISS sequence or structural similarity

Genes annotated directly (9):
- Rpl35 (ribosomal protein L35): involved in, IEA; IBA
- LOC134478854 (large ribosomal subunit protein uL29-like): involved in, IEA
- Pes1 (pescadillo ribosomal biogenesis factor 1): acts upstream of or within, ISO | involved in, ISS; IBA; IEA; ISO
- Gtpbp4 (GTP binding protein 4): acts upstream of or within, ISO
- Bop1 (BOP1 ribosomal biogenesis factor): involved in, ISS; IBA; IEA; ISO
- LOC120093238 (60S ribosomal protein L35-like): involved in, IEA; IBA
- Wdr12 (WD repeat domain 12): involved in, ISS; IBA; IEA; ISO
- Rpl35l2 (ribosomal protein L35 like 2): involved in, IEA
- Rpl35l1 (ribosomal protein L35 like 1): involved in, IEA; IBA

Genes annotated directly: involved in, IBA (9):
Mak16 ENSRNOG00000064315 Rpl7l1 Urb1 Ftsj3 Rbm34 Rrp15 Rpl7 Nsa2

Further genes annotated to more specific terms (6):
Npm1, Rpl37l4, LOC120097744, Nol9, Rpl37l1, Rpl37

GO term: maturation of LSU-rRNA from tricistronic rRNA transcript (SSU-rRNA, 5.8S rRNA, LSU-rRNA)
Any process involved in the maturation of a precursor Large SubUnit (LSU) ribosomal RNA (rRNA) molecule into a mature LSU-rRNA molecule from the pre-rRNA molecule originally produced as a tricistronic rRNA transcript that contains the Small Subunit (SSU) rRNA, 5.8S rRNA, and Large Subunit (LSU) in that order from 5' to 3' along the primary transcript.
Identifier: GO:0000463
Parent terms: is a maturation of LSU-rRNA
Child terms with annotated genes: cleavage in ITS2 between 5.8S rRNA and LSU-rRNA of tricistronic rRNA transcript (SSU-rRNA, 5.8S rRNA, LSU-rRNA) (7)
